negative regulation of organ growth
Arabidopsis thaliana, Gene Ontology annotations

Any process that stops, prevents, or reduces the frequency, rate or extent of growth of an organ of an organism.

Identifier: GO:0046621
Parent terms: is a regulation of organ growth; is a negative regulation of developmental growth; is a negative regulation of multicellular organismal process
Regulates: negatively regulates organ growth
Aspect: biological process
Evidence codes: IEA electronic annotation; IMP mutant phenotype

Genes annotated directly (4):
- BB (RING/U-box superfamily protein): acts upstream of or within, IMP PMID:16461280 | involved in, IEA
- SAMBA (valine-tRNA ligase): acts upstream of or within, IMP PMID:22869741 | involved in, IEA
- PTL (Duplicated homeodomain-like superfamily protein): acts upstream of or within, IMP PMID:15269176
- DA1 (DA1): acts upstream of or within, IMP PMID:18483219

Genes annotated directly: involved in, IEA (4):
AT3G47180 AT5G52140 AT5G52150 AT5G52155
